# glycerophospholipid catabolic process

Organism: Aspergillus nidulans FGSC A4
Source: Gene Ontology annotations
Aspect: biological process
Evidence codes: IBA biological aspect of ancestor

The chemical reactions and pathways resulting in the breakdown of glycerophospholipids, any derivative of glycerophosphate that contains at least one O-acyl, O-alkyl, or O-alkenyl group attached to the glycerol residue.

Genes annotated directly: involved in, IBA (5):
- ANIA_00137 (glycerophosphocholine phosphodiesterase)
- ANIA_01675 (lysophospholipase family protein)
- ANIA_06211 (protein plaA)
- ANIA_07792 (uncharacterized protein)
- phoC (putative cyclin dependent kinase inhibitor Pho81)

Further genes annotated to more specific terms (1):
- atg15 (triglyceride lipase ATG15)

Identifier: GO:0046475
Synonyms: glycerophospholipid breakdown; glycerophospholipid catabolism; glycerophospholipid degradation; phosphoglyceride catabolic process; phosphoglyceride catabolism
Parent terms: is a glycerophospholipid metabolic process; is a phospholipid catabolic process; is a glycerolipid catabolic process
Child terms with annotated genes: phosphatidylserine catabolic process (1)
